Relations of Homo sapiens IL36G in curated interaction databases, through Pathway Commons

IL36G interacts with ADH1C (BioGRID) [PMID 33961781]; AGPAT1 (BioGRID) [PMID 33961781]; APTX (BioGRID) [PMID 33961781]; ARPC1B (BioGRID) [PMID 36380368]; ATP6AP2 (BioGRID) [PMID 33961781]; BPHL (BioGRID) [PMID 33961781]; C18orf21 (BioGRID) [PMID 33961781]; CCR1 (BioGRID) [PMID 33961781]; CDK15 (IntAct/BioGRID) [PMID 28514442, 33961781]; CERS3 (BioGRID) [PMID 33961781]; GABPA (BioGRID) [PMID 33961781]; GFER (BioGRID) [PMID 33961781]; GOT1 (BioGRID) [PMID 33961781]; HNRNPA1 (BioGRID) [PMID 25324306]; KIR3DS1 (IntAct/BioGRID) [PMID 26186194, 28514442, 33961781]; KLHL11 (BioGRID) [PMID 33961781]; MBNL1 (BioGRID) [PMID 33961781]; MCM2 (BioGRID) [PMID 25963833]; MOGAT3 (BioGRID) [PMID 33961781]; MYC (BioGRID) [PMID 29467282]; MYL2 (IntAct/BioGRID) [PMID 28514442, 33961781]; NHLRC2 (BioGRID) [PMID 31594818]; NUDT3 (BioGRID) [PMID 33961781]; OR2A4 (BioGRID) [PMID 33961781]; PHF11 (BioGRID) [PMID 33961781].
IL36G interacts with PIGT (BioGRID) [PMID 33961781]; PINK1 (BioGRID) [PMID 33961781]; PPP2R2B (BioGRID) [PMID 33961781]; RNF115 (BioGRID) [PMID 33961781]; RPN2 (BioGRID) [PMID 36168628]; SARAF (BioGRID) [PMID 33961781]; SCGB1D1 (BioGRID) [PMID 33961781]; SIK1 (BioGRID) [PMID 33961781]; SLC37A4 (BioGRID) [PMID 33961781]; SOX2 (BioGRID) [PMID 34732716]; SSBP2 (BioGRID) [PMID 33961781]; SSUH2 (BioGRID) [PMID 33961781]; STX17 (BioGRID) [PMID 33961781]; UBE2G1 (BioGRID) [PMID 33961781]; ZC3HC1 (BioGRID) [PMID 33961781]; ZNF154 (BioGRID) [PMID 33961781]; ZSCAN20 (IntAct/BioGRID) [PMID 28514442].